microRNA set: Sox11
Species: Mus musculus
Database: miEAA, miRTarBase mature

microRNAs (10):
mmu-miR-673-5p, mmu-miR-27a-3p, mmu-miR-344d-3p, mmu-miR-410-3p, mmu-miR-653-5p, mmu-miR-204-5p, mmu-miR-335-3p, mmu-miR-344e-3p, mmu-miR-340-5p, mmu-miR-27b-3p
